Organism: Rattus norvegicus
Source: Rat Genome Database disease ontology annotations
Evidence codes: IEP expression pattern; ISO sequence orthology

Genes annotated directly (5):
- Amelx (amelogenin, X-linked): IEP PMID:15721149
- Bglap (bone gamma-carboxyglutamate protein): IEP PMID:2106357
- Casr (calcium-sensing receptor): ISO from ClinVar PMID:10935495; ISO PMID:15347804; ISO PMID:20501971; 2 more
- Cyp27b1 (cytochrome P450, family 27, subfamily b, polypeptide 1): ISO PMID:11416220
- Pth (parathyroid hormone): IEP PMID:22581996

Further genes annotated to more specific terms (3):
- Fam111a (FAM111 trypsin like peptidase A)
- Gna11 (G protein subunit alpha 11)
- Tbce (tubulin folding cofactor E)

Disease: autosomal dominant hypocalcemia
A metal metabolism disorder characterized by autosomal dominant inheritance of variable degrees of hypocalcemia with normal to low levels of parathyroid hormone.
Identifier: DOID:0090109
Synonyms: HYPOC
Parent terms: is a autosomal dominant disease; is a metal metabolism disorder; is a Hypocalcemia
Child terms with annotated genes: Kenny-Caffey syndrome type 2 (2); autosomal dominant hypocalcemia 1 (1); autosomal dominant hypocalcemia 2 (1)
